MP_LIVER_INFLAMMATION
Mus musculus, MSigDB 2026.2.Mm, Mammalian Phenotype Ontology

local accumulation of fluid, plasma proteins, and leukocytes in the liver

Exact source: MP:0001860

Members (161):
Il12rb2, Slc43a2, Mc4r, Mat1a, Serpinc1, Chd2, Clec4g, Pgrmc1, Fhip2b, Sirt3, Proc, Lat, Ces2a, Il2, Abcg2, Lrp6, Mefv, Cox14, Zfp36, Cbs, Nlrp1a, Acox1, Ttc7, Atp7b, Tank,
Hmox1, Tnfsf10, Slc25a17, Scara5, Nr1h4, Rragc, Mug1, Aldob, E2f2, Gba1, Pzp, Tnfaip8l2, Prkdc, Akap12, Metrnl, F2rl1, Man2a1, Ldlr, Amfr, Bcs1l, Unc93b1, Lepr, Sirt7, Rhbdd3, Galt,
Cyp2c70, Mta2, Fah, Mpzl3, Nfkb1, Sart1, Lpo, Upk1a, Aire, AA467197, Ppia, Zfp871, Relb, C3, Prf1, Nckap1l, Ptprc, Scp2, Ifih1, Golm1, Lep, Pex1, Tnfrsf13b, Msmp, Lect2,
Klrc1, Lyn, Ctsl, Krt18, Fdxr, Hmgcr, Faim, Socs1, Tlr7, Dusp22, Glmp, Sh3bp2, Pygl, Uaca, Tk1, Lgals3, Bin3, Ifng, Phyh, Dtx1, Il4ra, Lta, Ncoa5, Mir122, Rc3h1,
Pon3, Tlr4, Arih2, C4b, Pex7, Sting1, Retnlb, Nfkb2, Il6ra, Jund, Sox17, Igfbp1, Tgfb1, Orm2, Map3k14, Fcgr2b, C9orf72, Kif12, Agpat2, Egr1, Rela, Hsd17b13, Sidt2, Efs, Cebpa,
Gpr132, Timp3, Trp53, Fasl, Tnfrsf1a, Adm2, Ccr2, Tet2, Plau, Pecam1, Xcl1, Socs2, Hgsnat, Il2rb, Slc19a3, Bccip, Fbxl4, Inha, Cys1, Tnfaip3, Pip4k2c, Polg, Rnf139, Abcb4, Acox2,
Lig4, Cd44, Bcl6, Foxp3, Sod1, Habp2, Il22, Plaur, Nfe2l2, Entpd5, Gstz1
